Organism: Homo sapiens
Source: miEAA, miRTarBase mature

microRNAs (61):
- hsa-miR-887-5p
- hsa-miR-30a-5p
- hsa-miR-33a-3p
- hsa-miR-579-3p
- hsa-miR-296-3p
- hsa-miR-4686
- hsa-miR-30b-3p
- hsa-miR-153-5p
- hsa-miR-5696
- hsa-miR-2276-3p
- hsa-miR-3689a-3p
- hsa-miR-7160-5p
- hsa-miR-7106-5p
- hsa-miR-1273h-5p
- hsa-miR-192-3p
- hsa-miR-409-3p
- hsa-miR-485-5p
- hsa-miR-30c-2-3p
- hsa-miR-4722-5p
- hsa-miR-1250-3p
- hsa-miR-4772-3p
- hsa-miR-1233-3p
- hsa-miR-6785-5p
- hsa-miR-135b-3p
- hsa-miR-136-5p
- hsa-miR-1827
- hsa-miR-4649-3p
- hsa-miR-6779-5p
- hsa-miR-665
- hsa-miR-1225-3p
- hsa-miR-940
- hsa-miR-4691-5p
- hsa-miR-6788-5p
- hsa-miR-3689c
- hsa-miR-30c-1-3p
- hsa-miR-6780a-5p
- hsa-miR-4323
- hsa-miR-6086
- hsa-miR-4478
- hsa-miR-6893-5p
- hsa-miR-578
- hsa-miR-30d-5p
- hsa-miR-6808-5p
- hsa-miR-6799-5p
- hsa-miR-4728-5p
- hsa-miR-377-5p
- hsa-miR-149-3p
- hsa-miR-569
- hsa-miR-483-3p
- hsa-miR-655-5p
- hsa-miR-6883-5p
- hsa-miR-6853-3p
- hsa-miR-3929
- hsa-miR-3689b-3p
- hsa-miR-6807-5p
- hsa-miR-3943
- hsa-miR-664b-3p
- hsa-miR-6792-3p
- hsa-miR-4768-3p
- hsa-miR-885-5p
- hsa-miR-6884-5p

microRNA set: MSL2
